mitochondrial fission (GO:0000266)
Saccharomyces cerevisiae, YeastEnrichr library GO Biological Process 2018

Set type: genes annotated to a Gene Ontology biological process

Genes (9):
MDM36, DNM1, CAF4, NUM1, FIS1, VPS1, SAR1, RPN11, MDV1
